Set: MDH2
Species: Homo sapiens
Database: Harmonizome dataset Pathway Commons Protein-Protein Interactions
Description: malate dehydrogenase 2, NAD (mitochondrial). Malate dehydrogenase catalyzes the reversible oxidation of malate to oxaloacetate, utilizing the NAD/NADH cofactor system in the citric acid cycle. The protein encoded by this gene is localized to the mitochondria and may play pivotal roles in the malate-aspartate shuttle that operates in the metabolic coordination between cytosol and mitochondria. Several transcript variants encoding different isoforms have been found for this gene. [provided by RefSeq, Sep 2013] (NCBI Entrez Gene Database, 4191)
Link: http://www.ncbi.nlm.nih.gov/gene/4191
Set type: interacting protein
Association: protein-protein associations from low-throughput or high-throughput protein-protein interaction data
Measurement: association by data aggregation

Genes (1311):
KRT4, TBC1D2B, F8, DDX17, MARCKS, LDHB, CLIC2, RTRAF, PAFAH1B3, SF1, P4HB, PDIA4, EPN1, RAB1A, SERPINB3, UQCRC1, PDLIM5, DAB2, SEPTIN2, RNH1, YES1, RPS20, ATP6V1G2, GABARAPL2, LYPLA1,
TRAP1, S100A10, NME1, GOLGA7, HADHB, GNB2, CBR3, LDHAL6A, CELF2, RBM4B, GRB2, EXOSC1, MYL12B, ZNF510, BCAS2, RASSF5, FDXR, DYNC1LI1, KEAP1, CUL3, GTPBP4, HSPH1, BOLA2, EIF4G3, HNRNPM,
HNRNPF, CSTA, ACTC1, SMARCC2, LGALS3BP, GART, SAR1A, GAPDH, KPNB1, H2BC11, TOP1, IGF2BP1, MSI2, VDAC2, NUP205, ENO1, LIN7A, DDX3X, GMPPA, RUVBL1, SMARCA4, RPL3, NHP2, HUWE1, JUP,
HSPE1, RCBTB1, TPM1, SNRNP200, RPS26, GMDS, GUCY2F, RPS15A, FKBP4, SUPT5H, SEC61B, UNC80, PPIH, RPL27A, KARS1, SUPT16H, RPS10, MYL6, TRIM45, RAB2B, NUDC, EMG1, CSNK2A1, PGM2, MCCC2,
SNRPA, MDN1, PI4KA, SNAP29, RBMX, SMARCB1, MCM4, TUBB3, KRT78, CLINT1, EPRS1, RUVBL2, PCBP3, SAFB2, PDCD5, PRPH, NDUFA2, HNRNPH3, AGL, RPL34, PCNA, NUP214, NDUFS1, ATG16L1, COLGALT1,
TIMM44, FKBP1A, CBX3, SRRT, STBD1, RPL24, NUP210, SRSF2, RPL23, AIMP2, CTSA, PDCD6IP, CCT3, ACTR3, DHX29, HDAC1, VAPA, TRIM41, H2AC1, CANX, RAP2B, PPIF, MTHFD1, LRRC15, NIF3L1,
PFN2, SCRIB, PPA1, GLUD2, BCL2L2-PABPN1, HNRNPK, NECAP2, SRSF7, SNRPD2, EIF3F, TAGLN2, RPA1, YAE1, RBM22, MED14, ZC3H4, PPP2R2B, SRSF3, SIPA1, KHDRBS1, PSMD13, CLIC1, EIF3B, RANBP1, RPS6,
DDX18, BROX, EXOSC3, RPS8, PDCD10, RPL10A, THOC6, EEF1B2, SART3, SYNE1, H1-0, DBN1, HSPA7, TBC1D15, PSMG2, HK1, VSIG8, MACROD1, PHF5A, IGKV1-5, SAR1B, APOE, PNP, H2AC4, PURA,
PHB1, VPS35, LGALS7B, IGF2BP2, RPL8, DSC2, ANK2, HNRNPA2B1, PAFAH1B2, CDC73, HMGA1, ACACA, ACADVL, MYCBP2, PSMD3, CLTB, CAT, ATG7, ANP32B, GABARAPL1, HEBP2, HNRNPC, PSMB1, ABCE1, FERMT3,
PRDX4, PYCR2, OAT, YARS1, PSMB2, COPE, ARHGEF1, TUFM, TUBA1C, AARS1, NEK1, MTAP, GMPS, RAB14, SRSF4, ERH, NPEPPS, RNMT, GLA, LTV1, ACTN1, MTREX, OXSR1, RPL5, FDFT1,
EIF4H, KRT1, PABPN1, PSMC1, SEC22B, EEF1E1, NUDT16L1, H1-2, CALM1, USP15, VPS45, RAB33B, CLNS1A, PABPC1, VCAM1, TIAL1, DHX16, KRT3, GCN1, ANKFY1, ACLY, BAG6, MCM5, DHX36, RPL18,
BUB3, PKLR, ANXA3, HSPA1B, HNRNPCL1, TPR, RBBP4, APMAP, HBA2, PC, HSPA9, SEC24C, KPNA2, KRT6A, SNRPD3, QARS, FBL, RRS1, PGAM1, NBR1, NFKB1, STAT5B, STK3, SNRPA1, TYMS,
CAPRIN1, FIS1, S100A2, EEF1G, SPTBN1, STXBP3, MAPK1, ANXA4, GRPEL1, PRH2, S100A11, RPL15, IRS4, SFN, PDHA1, H1-1, ZNFX1, PPP1CB, HDAC5, KRT35, LMNB1, PACS1, ACOX1, RPL32, ILK,
DIAPH1, UBA5, G3BP2, SSRP1, NDUFA9, CBR1, PPIA, ANXA2, HNRNPA0, PRDX3, TUT4, HMGB2, SF3B1, SEPTIN7, KRT8, KYNU, KRT80, GPC4, ELAVL1, ATP5F1A, DLD, RAB3GAP2, NCOA7, PSPC1, HLA-B,
PYGL, MRTO4, EPS15, PRPF38B, RPL23A, RAP1B, NOM1, TGM1, PHB2, RBM15, AAMP, PRKD1, OLA1, EBNA1BP2, RPS5, PGAM5, PPT1, MRPS6, IPO4, CYP2C8, MRPS11, PTPN11, ATP1A1, TKT, FH,
EDC4, STX4, FYCO1, YWHAE, PTPN1, MAP4, MYL4, SEC23B, PSMA5, PTMA, ZNF326, AAK1, TSLIG3A, SLC3A2, AP2B1, TNRC6B, GTF3C3, DOK1, PRKAA1, FLOT2, MATR3, SNRPB, WDR62, ZCCHC8, LCP1,
NAA38, SRP9, RACK1, ARF3, HK2, PPID, H1-6, MPP2, EEF1AKMT3, NUP155, ACSM3, DSG1, PLOD3, HSPA8, CTPS1, MYO1B, RPL35, AGFG1, SRSF11, NARS1, PRPF39, ITGB4, HSD17B10, RPA2, DLST,
LYAR, PRPF19, SRP14, KRT17, SF3A1, DNM1L, KLHL12, MAP7D1, RPS16, FUBP1, UBA52, HDHD5, MSN, SET, PICALM, ARF1, AP2S1, SUB1, PLS3, TARDBP, KANK2, TFRC, IDH2, HNRNPL, BMP2K,
PYGB, VDAC3, SND1, CKAP5, H1-4, GTF3C4, SMCHD1, ERO1A, PCM1, DCPH1, TUBA4A, NUP88, PPP2R2D, ARPC4, RPL10, WDR1, PCBD1, PSMC3, ASNS, COASY, PSMB5, CHTOP, WDFY3, MRPL13, CAP1,
RPSA, TUBA1B, AGO2, DDX21, PPP1CC, TTLL12, CDSN, H1-10, RPL17, SLC25A3, RPL38, ARHGAP1, POLR1A, CNBP, KRT13, HMGB1, ALDH2, ACO2, ARL2, CSNK1A1L, PSMG1, DUT, CTNND1, PCBP1, RPL26L1,
PA2G4, ST13, CTSH, UBD, LRRC59, HSP90B1, TARS1, DYNC1H1, MYO1C, SRRM2, HAT1, KRT18, SNU13, LRRC47, ENO2, SNRPE, FLNC, RDX, HNRNPUL2, GARS1, RHOC, RPTN, SSBP1, PKM, PSMD6,
STK4, YWHAZ, NONO, IMMT, SLC25A12, ERLIN1, PGAM4, XRN2, POFUT2, PRKDC, CD44, PRKCB, G3BP1, USP39, HSPA4, PRKCI, AGO3, MYH14, HBG1, MAP1B, NAPA, LYPLA2, TXNDC5, CIZ1, SLC2A1,
VASP, PLEC, LMNA, TMED10, HNRNPDL, ACAD9, FAU, MTPN, PPP2CA, IQGAP2, ALDH1B1, FSCN1, STOM, RPL10L, HSP90AA2P, UBR4, RPS9, RO60, NDUFA5, KIDINS220, TIA1, CPSF1, ZYX, G6PD, MRPS23,
ACTBL2, LETM2, IGF2R, RBM3, PDIA6, DHX15, AP2A1, RPS14, FTSJ3, RBBP6, RAB2A, SLC25A13, EEF1A1P5, GP1BB, IGHG2, ATG4B, TPM4, ALDOA, EIF5, TFG, PSMD9, GSTP1, SERPINH1, MRPL43, HADHA,
CORO1B, RBM15B, NIPSNAP2, ETFA, CPNE1, H2BC13, CTTN, ITGAV, DGAT2L7P, UQCRC2, CALML5, KRT71, DDX5, ACTR2, SRI, HSDL2, PSMC4, TEX10, MRPS14, CNOT1, RRP1, SEC24A, MARK2, GRWD1, HNRNPR,
RAP2C, S100A16, PSMA3, GABARAP, DDX24, PEF1, CSTB, TRAPPC3, EIF4A1, ACTN4, NAA15, ACTB, CCT6A, DIMT1, STIP1, MTHFD1L, HSPA4L, PSMB6, ITGA5, DNAJA1, RAB11A, AHSA1, IQGAP1, SMC1A, PKP1,
ACOT13, NCOA5, CHD4, CPSF7, OTUB1, TPI1, UBC, NUCLEOLIN, UBL5, ACAT1, CRKL, TAF15, SRM, COPB1, ATP5F1C, UBE2L3, RAB11FIP5, WARS1, HSPG2, BYSL, RFC5, ATP2A2, SERPINB13, RPL14, PWP1,
HSPA5, FUS, RPL13A, PPP1CA, GTF2I, HNRNPA3, RPS13, TALDO1, TUBA1A, DNAJC10, TUBB, ERP29, TENM3, RPS23, IGHM, PDXK, PLRG1, GSTO1, DAGLB, HEATR1, PFN1, GALE, TPM3, GSN, H2AZ2,
DDB1, GNAI3, POLR2C, RPS7, ANKHD1, TACSTD2, YLPM1, EEF1A1, SEPTIN9, ACAA1, PTBP1, S100A9, RPL6, PRDX5, RPL18A, VAMP8, SEC61A1, CAPZA1, RBM12, RPS17, EIF5B, EIF2S3, SAFB, SQSTM1, ATP5F1B,
KRT5, SNRPD1, NASP, FLNA, KRT76, HSPB1, TTBK2, VCL, S100A7, VCP, MAPRE1, CORO1C, NAP1L4, ALDH9A1, FN1, DDOST, SRSF10, NOC3L, U2AF2, PSMD12, GSTK1, ARAP1, PRPF6, PRPS2, YWHAQ,
AK2, MAP1LC3A, SEPTIN11, RPL7, ZC3HAV1L, PSMD11, WDR45B, PUF60, STRBP, COPS5, RPS11, NXF1, WDR77, IPO7, RPN1, SERPINB2, PFKL, DPF2, YWHAG, KRT24, DDX42, IMPDH2, PGAM2, PRKAR2A, NOP2,
RPLP1, RPL31, ITGB1, PHGDH, FNIP1, TECR, CRYAB, CNDP2, KRT82, SNRPF, SEC31A, PARP1, KYAT3, NME2, H2BC21, ALDH18A1, RPLP0, NUDT21, DARS1, XRCC6, UTP18, ESYT1, ABAT, SF3B4, HSD17B4,
UBE2N, GLUD1, FLOT1, PAIP2, IGF2BP3, CDK5, RPS15, RAB39A, MAP1S, RPS24, FOXK1, YTHDC2, ARG1, SRPX, RBMXL2, YWHAB, HIP1, RASSF1, PUS1, RAN, RBM39, DNAAF4, GRSF1, CYCS, MDM2,
HSPA1L, WBP2, GPI, TMC1, EZR, NSMAF, KRT19, RTN4, TGM3, MARS1, SNRPG, RPS18, EEF2, KRT6C, TEFM, PRDX1, PSMA4, GLS, PSMA7, DDX39B, YBX1, SERPINB4, SMARCC1, RAB7A, HSP90AB1,
BLVRB, APRT, DOK7, CSNK2B, ARCN1, NME2P1, RCC1, ANP32A, FERMT2, PIP, EWSR1, BASP1, CYP4Z2P, POLR2A, STRAP, XPO5, BRIX1, CNN2, ATG4A, CDC5L, DKC1, SNRPC, H2BC12L, AHSG, HACD3,
CLTC, FEN1, KRT2, CARM1, RAC1, ALDH3A2, TIMM50, HNRNPH2, ATIC, SNRNP70, NHERF1, TUBB2A, PSMC5, NPM1, KRT33B, PRKAG1, SLK, SFPQ, SLIRP, RAB5C, HSPA6, EIF5A2, RPL37A, RPL12, LRBA,
NAT10, EIF5AL1, MAT2A, HP1BP3, KHSRP, AGO1, NIPSNAP1, PRDX2, MAPK13, GNB1, RPL27, RFC2, TMX1, DDX20, PELP1, PABPC4, UGDH, POLR1C, ANXA1, TF, RNPS1, EPB41, OPA1, PPIB, RSU1,
STON2, DNAJB1, PSMD4, HBZ, CAPZB, RBM12B, HYOU1, HSPD1, NOP58, KRT85, RPS3, ATF2, PPP2R1A, ANXA5, VDAC1, FLNB, CCT2, SFXN1, LSM12, AZGP1, LGMN, PRMT5, PDCD6, HNRNPUL1, ITGA4,
HNRNPA1, GAR1, RPL36, GOT2, ARF6, NOP56, CLTCL1, FHIT, SSR4, CNN3, RPL7A, PPP3CB, UBA1, DNAJC7, FAM91A1, RAB15, ANXA7, SDHB, RPL29, YBX3, LLGL1, HNRNPD, NAP1L1, LSM2, PRPF8,
ZW10, CSE1L, MIF, HNRNPAB, TNPO2, RPS19, PRRC2C, PSME3, C18orf32, KCNH2, GDI2, RFC1, PCMT1, ECPAS, AMPD1, FARSB, RAB10, TUBB4B, PRDX6, SYNCRIP, AKR1C1, AHNAK, NUMA1, HNRNPH1, BZW1,
RTCB, RANBP2, LASP1, AP2A2, KBTBD6, KRT10, DSG4, KRT75, COPG1, BCAP31, GM2A, RSL1D1, PTGES3, ESYT2, DDX47, SRSF9, RPL13, MYO18A, PRPF4, TRA2A, UBE2M, CYC1, EFTUD2, EMD, ZNF638,
MCM2, TLN1, PMVK, VPS26A, DDX6, ARF5, SEC24B, RPL22, SMAP2, SRSF5, MCM6, RAE1, MCM3, VTN, PSMD2, RCC2, BEND5, KRT9, TSR1, ATP1A2, IPO5, SRSF1, TCP1, RPL11, CBS,
RALY, MSH6, NIP7, GNL3, EIF6, RBM14, RFC4, SSB, CCT4, RPLP2, RPL21, PFDN2, SF3A3, NDUFS3, LGALS1, TIMM9, GANAB, DHX57, RPL19, INPP4B, IRGQ, EIF5A, MRPS22, ACADM, TUBB1,
CCT7, DOCK7, RBM34, BCKDHA, RPL35A, CTNNB1, RPL30, SAMHD1, TXN, TGM2, TSR2, TTC9C, U2SURP, RANBP6, THOC2, PLCB3, PSMA2, APOBEC3B, S100A8, PRXL2A, DAZAP1, DHX30, TOP2A, WDR11, CLIC5,
MYBBP1A, TUBB6, TRIM25, EXOSC10, ITSN2, NEDD4, IDH1, DDX1, PDAP1, CALU, AP2M1, CDK4, PES1, VPS28, H4C6, SCAP, WDR36, HNRNPU, SERBP1, PGK1, ILF2, ARF4, EIF4A3, SPTAN1, ETFB,
NUP188, NUDT1, SNRNP27, HSP90AA1, EPPK1, XPO1, RPS25, BSG, ATP5MG, HSP90AB2P, CIRBP, FLCN, QKI, DHX9, ARPC3, TRIM28, CSNK1A1, PLOD1, HPRT1, KRT7, CTSD, PDHB, LDHA, CALR, RBM28,
CCT5, NEK9, SARS1, COXFA4, CDK2, SDHA, NSDHL, KRT6B, ACTA2, CACYBP, KRT31, ITGA2, ALDOC, TMEM160, GFAP, TFAM, IDI1, SEC23A, APOBEC3C, NCBP1, LARP1, CKAP4, PSMA6, EIF3C, BAG4,
KRT14, QPCT, TK1, CFL1, DTD1, APEX1, ATP5PO, EXOSC2, F7, MYH9, RPL26, RPF2, PCBP2, RCN2, GLRX3, AIFM1, H1-5, MOV10, SLC25A1, PFKP, TUBA3C, ATP6V1B2, GOT1, ILF3, C1QBP,
DNMT1, IARS1, ABCF1, CAND1, MYH10, EPS15L1, LUC7L2, DENND3, KRT27, SLC25A5, DES, EIF3K, FTO, SF3B3, KRT16, FASN, CCAR1, CSNK2A2, EXOSC4, BAG2, YTHDF2, PAICS, ATG3, LANCL1, POLR2E,
DCD, SQOR, RPS2, COMT, IQCB1, U2AF1, CKB, SNAP23, BZW2, CPSF6, AHCY, SHMT2, PEBP1, COA6, ESD, CCT8, PIK3R2, EPDR1, ATP2A3, TRIM21, RAB35, CS, PRKN, ALYREF, EIF2AK2,
MACF1, C8orf33, NACA, IQSEC1, AP3D1, KRT77, DDX27, ERLIN2, GALK1, MPP1, GYG1, EEF1D, NDUFV2, LONP1, PIK3CA, GNB1L, DLAT, SIN3A, COPA, GFM1, RPL7L1, MAP1A, WDR5, RAB11B, MYDGF,
PCK2, PSMB3, PRKCZ, GYS1, PSMC6, MRPS28, YWHAH, FLG2, EXOSC9, ALB, ADAR, AFDN, GPC6, SLC25A6, DHX8, NAPG, UBE2NL, HNF4A, EEF1A2, TMPO, CAD, PRMT1, POF1B, DAP3, MOGS,
RPL4, ECH1, FOXK2, MRPS34, RPS4X, PDIA3, DSP, RPL28, XRCC5, VIM, NKRF
